Organism: Homo sapiens
Source: Gene Ontology annotations
Aspect: biological process
Evidence codes: IBA biological aspect of ancestor; IC inferred by curator; IEA electronic annotation; ISS sequence or structural similarity; TAS traceable author statement

Genes annotated directly (10):
- ACE (angiotensin I converting enzyme): involved in, IC PMID:1668266
- ACVR2B (activin A receptor type 2B): involved in, ISS (happens during retina vasculature development in camera-type eye); IEA
- ACVRL1 (activin A receptor like type 1): involved in, ISS (happens during retina vasculature development in camera-type eye); IEA
- AGT (angiotensinogen): involved in, TAS PMID:10406457
- AGTR2 (angiotensin II receptor type 2): involved in, TAS PMID:17159080
- ATP7A (ATPase copper transporting alpha): involved in, ISS
- BMPR2 (bone morphogenetic protein receptor type 2): involved in, ISS (happens during retina vasculature development in camera-type eye); IEA
- CCR2 (C-C motif chemokine receptor 2): involved in, IEA; ISS
- EPAS1 (endothelial PAS domain protein 1): involved in, IBA
- MEF2C (myocyte enhancer factor 2C): involved in, ISS

Genes annotated directly: involved in, IEA (5):
- NPR2 (natriuretic peptide receptor 2)
- NPPC (natriuretic peptide C)
- BGN (biglycan)
- EDNRA (endothelin receptor type A)
- NOL3 (nucleolar protein 3)

Genes annotated directly: involved in, ISS; IEA (4):
DLL4 NOS3 RBPJ RSPO3

GO term: blood vessel remodeling
The reorganization or renovation of existing blood vessels.
Identifier: GO:0001974
Synonyms: blood vessel remodelling
Parent terms: is a tissue remodeling
